Organism: Mus musculus
Source: miEAA, miRTarBase mature

microRNAs (9):
mmu-miR-10a-5p, mmu-miR-10b-5p, mmu-miR-1192, mmu-miR-290a-5p, mmu-miR-292a-5p, mmu-miR-339-5p, mmu-miR-377-3p, mmu-miR-495-3p, mmu-miR-706

microRNA set: Adra2b
